microRNA set: glutamate metabolic process (GO:0006536)
Species: Mus musculus
Database: miEAA, GO Annotations indirect mature

microRNAs (14):
mmu-miR-743b-3p, mmu-miR-3100-5p, mmu-miR-758-3p, mmu-miR-155-5p, mmu-miR-743a-3p, mmu-miR-511-3p, mmu-miR-494-3p, mmu-miR-129-5p, mmu-miR-450b-3p, mmu-miR-126a-5p, mmu-miR-590-3p, mmu-miR-1892, mmu-miR-340-5p, mmu-miR-7b-5p
